GO term: mitochondrial RNA 3'-end processing
Species: Arabidopsis thaliana
Database: Gene Ontology annotations
Description: Any process involved in forming the mature 3' end of an RNA molecule transcribed from a mitochondrial genome; occurs in the mitochondrion.
Identifier: GO:0000965
Parent terms: is a mitochondrial RNA processing; is a RNA 3'-end processing
Child terms with annotated genes: mitochondrial tRNA 3'-end processing (2)
Aspect: biological process
Evidence codes: IBA biological aspect of ancestor; IMP mutant phenotype

Genes annotated directly (1):
- AT4G19440 (Tetratricopeptide repeat (TPR)-like superfamily protein): involved in, IMP PMID:36468791

Genes annotated directly: involved in, IBA (4):
- AT5G14580 (polyribonucleotide nucleotidyltransferase)
- AT5G39840 (ATP-dependent RNA helicase)
- ATSUV3 (ATP-dependent RNA helicase)
- RIF10 (polyribonucleotide nucleotidyltransferase)

Further genes annotated to more specific terms (2):
TRZ3 TRZ4
